# dre-miR-451

Organism: Danio rerio
Source: miRecords validated targets

Validated targets (1):
- gata2a (GATA binding protein 2a): PMID 18849488
